regulation of hormone secretion
Mus musculus, Gene Ontology annotations

Any process that modulates the frequency, rate or extent of the regulated release of a hormone from a cell.

Identifier: GO:0046883
Parent terms: is a regulation of cell communication; is a regulation of hormone levels; is a regulation of signaling; is a regulation of secretion by cell
Regulates: regulates hormone secretion
Child terms with annotated genes: regulation of gonadotropin secretion (19); positive regulation of hormone secretion (200); negative regulation of hormone secretion (108); regulation of adiponectin secretion (7); regulation of peptide hormone secretion (274); regulation of histamine secretion by mast cell (4); regulation of parathyroid hormone secretion (5); regulation of steroid hormone secretion (30); regulation of testosterone secretion (5)
Aspect: biological process
Further genes annotated only to more specific terms: 343
Evidence codes: IBA biological aspect of ancestor; IDA direct assay; IEA electronic annotation; IMP mutant phenotype; ISO sequence orthology; ISS sequence or structural similarity

Genes annotated directly (6):
- Anxa1 (annexin A1): involved in, ISS; IEA; ISO
- Cckar (cholecystokinin A receptor): involved in, IBA
- Hnf1a (HNF1 homeobox A): acts upstream of or within, IMP PMID:9566924
- Htr1a (5-hydroxytryptamine (serotonin) receptor 1A): involved in, IEA
- Pparg (peroxisome proliferator activated receptor gamma): involved in, IEA
- Scg5 (secretogranin V): involved in, IDA PMID:10089884; IBA
